DLL4
Homo sapiens, miEAA, NPInter mature

microRNAs (6):
hsa-miR-124-3p, hsa-miR-296-3p, hsa-miR-29a-3p, hsa-miR-3142, hsa-miR-4261, hsa-miR-506-3p
